Gene list: sarcomere organization (GO:0045214)
Species: Drosophila melanogaster
Database: FlyEnrichr library GO Biological Process 2018
Set type: genes annotated to a Gene Ontology biological process

Genes (33):
- Actn (alpha actinin)
- ball (ballchen)
- bru1 (bruno 1)
- Bsg (Basigin)
- bt (bent)
- C3G (C3G guanyl-nucleotide exchange factor)
- CanB2 (Calcineurin B2)
- cher (cheerio)
- Dg (Dystroglycan)
- fln (flightin)
- flr (flare)
- how (held out wings)
- hts (hu li tai shao)
- if (inflated)
- kon (kon-tiki)
- l(2)efl (lethal (2) essential for life)
- Lasp (lasp)
- mask (multiple ankyrin repeats single KH domain)
- Mhc (Myosin heavy chain)
- Mical (Molecule interacting with CasL)
- Mlp84B (Muscle LIM protein at 84B)
- mys (myospheroid)
- Obsc (Obscurin)
- rhea (rhea)
- rols (rolling pebbles)
- rt (rotated abdomen)
- Scgdelta (Sarcoglycan delta)
- sls (sallimus)
- spdi (split discs)
- tw (twisted)
- up (upheld)
- wupA (wings up A)
- zip (zipper)
